Gene set: 434 genes down-regulated by SARS-CoV-2 in ferret trachea from GSE147507
Species: Homo sapiens
Database: Enrichr library COVID-19 Related Gene Sets 2021
Study: GSE147507
Set type: gene sets from coronavirus studies: infection signatures, host interactors and screen hits
Resource: https://maayanlab.cloud/covid19/

Genes (430):
A4GALT ABCB9 ACACB ACAN ACE ACKR1 ACTA2 ACTC1 ACTG2 ADAM15 ADAMTS4 ADAMTS7 ADARB1 ADCY4 ADCY5 ADCY8 ADGRG1 AEBP1 AFAP1 AGFG2 AGT ANGPTL4 ANKS1A ANO1 ANPEP
ANXA6 APOA1 AQP1 ARAF ARHGEF15 ARHGEF17 ARID5A ARRDC2 ASB2 ATG2A ATOH8 AVPR2 AZGP1 B3GNT3 B4GALNT3 BARX2 BCAM BCAR1 BCAT2 BCL3 BGN BMP6 BPIFA1 BPIFB1 BPIFB2
BPIFB4 BTG2 C1QTNF1 CACNA1G CALR CAMK1 CAMK1G CAMSAP3 CASQ1 CASTOR1 CCNJL CD151 CD300LG CD79A CDC42EP1 CDC42EP2 CDK18 CDR2L CHAD CHPF CHRDL2 CHST11 CHST2 CKM CLDN10
CLDN15 CLDN5 CLEC14A CNN1 COL15A1 COL16A1 COL18A1 COL1A1 COL23A1 COL4A1 COL4A2 COL5A1 COL5A3 COL6A1 COL6A2 COL8A2 COXFA4L2 CPT1C CREB3L1 CRIP2 CRISPLD2 CSF1 CSK CSRP1 CSRP2
CYGB CYYR1 DAG1 DCHS1 DES DHCR7 DLL4 DMPK DMWD DOC2B DOCK6 DPEP2 DUOXA2 DUSP7 DYSF EEF1A2 EGFL7 EGFLAM ELN EMILIN1 EMILIN2 ENG ENO1 EPHB4 ESAM
ETS2 FADS3 FAM110D FAM167B FAM20A FAM20C FBLN2 FBXL7 FES FGR FHL3 FLNA FLNC FMOD FOSL1 FOXP4 FRMD4A GAA GAL3ST4 GALNT15 GALNT18 GARNL3 GATA2 GCNT3 GFRA3
GIPC3 GJB1 GLI1 GMDS GMIP GNB3 GPC1 GPSM1 GPX3 GPX6 GRB10 GRINA GRN HEYL HID1 HMCN2 HOXD4 HOXD9 HPD HRH2 HSPB7 HSPB8 HSPG2 HTRA1 ID3
IGF2 IGFBP2 IGFBP7 IL34 INF2 INPP5A ISLR ITGA5 ITGA7 ITGA8 ITGB4 ITIH5 ITPK1 JPH2 KCNK17 KCNMB1 KCNN4 KCNQ4 KCTD15 KIAA1614 LAMB1 LAMB2 LAMC3 LGI4 LHX6
LIMS2 LMAN1L LMNA LMO2 LMOD1 LMX1B LOXL1 LPO LRFN1 LRG1 LRP1 LRRC8A LTBP3 LTBP4 LTBR LTF MAMSTR MAP3K11 MAPT MATN1 MATN4 MCAM MELTF MEOX1 MFAP4
MFGE8 MFSD12 MMP14 MMP28 MMP7 MPO MPRIP MPZ MRGPRF MYBPHL MYH11 MYL9 MYO18B MYO1F NCALD NCOR2 NDRG2 NECAB3 NES NFAM1 NFATC1 NFATC4 NFIC NFKB2 NGFR
NIBAN2 NKD1 NKX6-1 NOS3 NPR1 NPY NR4A1 NR4A3 NRGN NTRK3 OBSL1 OLFM2 OLFML2B ORAI1 OSBPL5 OSR1 P3H1 P3H3 PADI2 PAQR4 PDE1C PDE4A PDGFB PDGFRB PDLIM7
PEAR1 PECAM1 PGLYRP1 PGM5 PIEZO1 PITPNM2 PKDCC PLA2G2D PLA2G5 PLAU PLD3 PLEKHH3 PLOD1 PLOD3 PLVAP PLXND1 PMEPA1 PNCK PNPLA2 POPDC2 PPM1F PPP1R14A PPP1R1B PRDM6 PRR5L
PRX PTGS1 PTP4A3 PXDN PYGM RAMP3 RAP1GAP RARA RASAL1 RASD2 RASGRP2 RASGRP4 RASIP1 RASL10B RASL11A RASL12 RBPJL RBPMS2 REM1 RGMA RHBDF2 RIPOR1 RIPPLY1 ROBO3 ROBO4
ROR2 RSPO1 RTN4R SCARA3 SCARB1 SCGB3A1 SCUBE1 SDC3 SELP SEMA3G SEMA4A SEMA6A SEMA6B SEMA6C SEMA7A SEPTIN9 SERHL2 SERPING1 SFRP5 SGCA SGSM3 SH2B2 SH2D3C SH3BP4 SHF
SHISA4 SLC12A4 SLC14A1 SLC17A9 SLC25A23 SLC25A48 SLC2A4 SLC2A6 SLC30A3 SLC37A2 SLC3A2 SLC43A3 SLC4A3 SLC5A2 SLC5A9 SLC6A7 SLIT3 SMOC2 SMTN SNX31 SOAT2 SOX10 SOX13 SOX8 SPDEF
SPEG SPTBN5 SRPK3 ST6GALNAC2 STAC STBD1 STS SUN2 SUSD2 SYNE3 SYT11 TAGLN TCAP TESC TFF3 TGFB1 TGFB1I1 THBS3 TIE1 TINAGL1 TLN1 TMEM120B TMEM132E TMEM176B TMEM204
TMEM214 TMEM63C TNS1 TNS2 TPM2 TRABD2B TRH TRIM47 TSPAN11 TSPAN9 TTYH2 TTYH3 TXNDC11 UBALD1 USHBP1 VASN VASP VTN VWA1 VWA5B2 VWF WFDC1 WFS1 WNK2 WSCD1
ZBTB47 ZBTB7C ZCCHC24 ZNF865 ZYX
